Set: myosin II binding
Species: Homo sapiens
Database: Harmonizome dataset GO Molecular Function Annotations 2025
Description: Interacting selectively and non-covalently with a class II myosin, any member of the class of 'conventional' double-headed myosins that includes muscle myosin. (Gene Ontology, GO_0045159)
Link: http://amigo.geneontology.org/amigo/term/GO:0045159
Set type: molecular function
Association: gene-molecular function associations from curated gene annotations
Measurement: association by literature curation

Genes (11):
- GCSAM (germinal center associated signaling and motility)
- STXBP5 (syntaxin binding protein 5)
- SHROOM4 (shroom family member 4)
- GSN (gelsolin)
- SHROOM1 (shroom family member 1)
- MYL4 (myosin light chain 4)
- LLGL1 (LLGL scribble cell polarity complex component 1)
- LLGL2 (LLGL scribble cell polarity complex component 2)
- TRIOBP (TRIO and F-actin binding protein)
- STXBP5L (syntaxin binding protein 5L)
- MYL3 (myosin light chain 3)
